# oxidized DNA binding

Organism: Homo sapiens
Source: Harmonizome dataset GO Molecular Function Annotations 2023
Set type: molecular function
Association: gene-molecular function associations from curated gene annotations
Measurement: association by literature curation

Interacting selectively and non-covalently with oxidized residues in DNA. (Gene Ontology, GO_0032356)

Genes (8):
MSH2, MSH3, MSH6, MUTYH, OGG1, RECQL4, RPS3, XRCC1

Link: http://amigo.geneontology.org/amigo/term/GO:0032356
